Organism: Pseudomonas aeruginosa PAO1
Source: Gene Ontology annotations
Aspect: molecular function
Evidence codes: IEA electronic annotation

Genes annotated directly (1):
- PA4289 (transporter): enables, IEA

GO term: chromate transmembrane transporter activity
Enables the transfer of chromate from one side of a membrane to the other. Chromate is the anion of chromic acid, H2CrO4 (aq) or CrO3.
Identifier: GO:0015109
Parent terms: is a transmembrane transporter activity
